Organism: Mus musculus (genes given as human orthologs)
Source: Harmonizome dataset MPO Gene-Phenotype Associations
Set type: phenotype
Association: gene-phenotype associations from phenotyping studies of knockout mice
Measurement: association by various assays depending on phenotype

Genes (6):
- TBX1 (T-box transcription factor 1)
- EYA1 (EYA transcriptional coactivator and phosphatase 1)
- PAX3 (paired box 3)
- PAX9 (paired box 9)
- RIPPLY3 (ripply transcriptional repressor 3)
- HOXA3 (homeobox A3)

Gene list: abnormal ultimobranchial body morphology
any structural anomaly of the outpocketing of the caudal-most branchial pouch of the embryo (interpreted as a fifth pouch in human or as the ventral component of the fourth pouch in mouse) that fuses with the thyroid diverticulum, ultimately giving rise to calcitonin-producing parafollicular cells (aka C-cells) which function in calcium homeostasis; in most mammals, these parafollicular cells fully disperse with the endodermally derived follicular cells of the thyroid by birth (Mammalian Phenotype Ontology, MP_0003955)
Link: http://www.informatics.jax.org/searches/Phat.cgi?id=MP:0003955
